regulation of release of sequestered calcium ion into cytosol by sarcoplasmic reticulum
Canis lupus familiaris, Gene Ontology annotations

Any process that modulates the rate, frequency or extent of release of sequestered calcium ion into cytosol by the sarcoplasmic reticulum, the process in which the release of sequestered calcium ion by sarcoplasmic reticulum into cytosol occurs via calcium release channels.

Identifier: GO:0010880
Parent terms: is a regulation of release of sequestered calcium ion into cytosol
Regulates: regulates release of sequestered calcium ion into cytosol by sarcoplasmic reticulum
Child terms with annotated genes: regulation of cardiac muscle contraction by regulation of the release of sequestered calcium ion (7); regulation of skeletal muscle contraction by regulation of release of sequestered calcium ion (1)
Aspect: biological process
Evidence codes: IBA biological aspect of ancestor; IDA direct assay; IEA electronic annotation

Genes annotated directly (7):
- CASQ2 (calsequestrin 2): involved in, IDA PMID:15041652; IEA
- FKBP1B (FKBP prolyl isomerase 1B): involved in, IEA
- AKAP6 (A-kinase anchoring protein 6): involved in, IBA
- TRDN (triadin): involved in, IDA PMID:15041652; IDA (occurs in cardiac muscle cell) PMID:15731460; IBA; IEA
- SRI (sorcin): involved in, IEA
- A0A8I3PNY6: involved in, IBA
- HRC (histidine rich calcium binding protein): involved in, IEA

Further genes annotated to more specific terms (5):
ASPH, CASQ1, FKBP1A, LOC119880472, RYR2
